Increased Lung Adenocarcinoma Incidence MP:0002027
Mus musculus, Enrichr library MGI Mammalian Phenotype Level 4 2024

Set type: genes associated with a phenotype
Resource: http://www.informatics.jax.org/

Genes (48):
Hck, Smg1, Sptbn1, Srpx, Bin3, Xpa, Kras, Lzts1, Trim62, Trp53, E2f1, Dok2, Nf1, Men1, Prf1, Mad2l1, Scrib, Becn1, Hic1, Xpc, Cdkn1b, Mcm4, Plk3, Tpx2, Tnk1,
Prdx1, Nf2, Fen1, Rassf5, Nbn, Ppp2r1a, Trp73, Prdm2, Tgfbi, Mad1l1, Dok1, Pold1, Bub1b, Rint1, Eaf2, Ifng, Cdkn2c, Gprc5a, Lmo7, Gpx7, Pcbp4, Robo1, Atad5
